Organism: Homo sapiens
Source: MSigDB C2, Enrichment Map gene sets

Genes (29):
VCL, SHC1, CSK, RAPGEF1, BCR, MAPK8, GRB2, RAP1A, RHOA, HRAS, CRKL, ITGB1, TLN1, MAP2K2, ROCK1, sm-M20, RAF1, CAPNS2, SOS1, ZYX, FYN, ACTA1, MAP2K1, JUN, TNS1,
MAPK3, ACTN1, MAPK1, ACTN2

Pathway: BIOCARTA_INTEGRIN_PATHWAY
